face development
Macaca mulatta, Gene Ontology annotations

The biological process whose specific outcome is the progression of a face from an initial condition to its mature state. The face is the ventral division of the head.

Identifier: GO:0060324
Parent terms: is a animal gross anatomical part developmental process; part of head development
Child terms with annotated genes: face morphogenesis (13)
Aspect: biological process
Evidence codes: IEA electronic annotation

Genes annotated directly: involved in, IEA (5):
ANKRD11 CHD7 EDNRA WNT5A ZIC3

Further genes annotated to more specific terms (13):
CRISPLD1, CRISPLD2, EP300, MSX1, NIPBL, PRICKLE1, PTPN11, RAB3GAP1, RRAS, STRA6, TGFB1, TGFB2, TGFB3
